Organism: Homo sapiens
Source: miEAA, miRTarBase mature

microRNAs (43):
hsa-let-7g-3p hsa-miR-1180-3p hsa-miR-1276 hsa-miR-1293 hsa-miR-146a-3p hsa-miR-1587 hsa-miR-181b-5p hsa-miR-186-5p hsa-miR-193b-3p hsa-miR-27a-5p hsa-miR-3147 hsa-miR-320a-3p hsa-miR-331-3p hsa-miR-34a-5p hsa-miR-3620-5p hsa-miR-363-5p hsa-miR-3940-5p hsa-miR-423-5p hsa-miR-4263 hsa-miR-4425 hsa-miR-4483 hsa-miR-4507 hsa-miR-455-3p hsa-miR-4674 hsa-miR-4766-5p
hsa-miR-5693 hsa-miR-652-3p hsa-miR-6745 hsa-miR-6748-5p hsa-miR-6756-5p hsa-miR-6766-5p hsa-miR-6769a-5p hsa-miR-6769b-5p hsa-miR-6786-5p hsa-miR-6792-5p hsa-miR-6815-3p hsa-miR-6822-3p hsa-miR-6839-3p hsa-miR-744-5p hsa-miR-760 hsa-miR-8057 hsa-miR-877-3p hsa-miR-92a-3p

microRNA set: HIST1H1E
